Phenotype: Downturned corners of mouth
Species: Homo sapiens
Database: Human Phenotype Ontology gene annotations
Description: A morphological abnormality of the mouth in which the angle of the mouth is downturned. The oral commissures are positioned inferior to the midline labial fissure.
Identifier: HP:0002714
Synonyms: Downturned corners of the mouth; Downturned mouth; Downturned oral commisures; Drooping corners of mouth
Parent terms: is a Abnormality of mouth shape

Genes with this phenotype in their diseases (200):
- FOXP1: FOXP1 Syndrome (ORPHA:391372, frequent)
- KDM1A: palatal anomalies-widely spaced teeth-facial dysmorphism-developmental delay syndrome (OMIM:616728, 2/3)
- C1GALT1C1: hemolytic uremic syndrome, atypical, 8, with rhizomelic short stature (OMIM:301110, 1/2)
- LEMD3: 12q14 microdeletion syndrome (ORPHA:94063, occasional)
- ABL1: congenital heart defects and skeletal malformations syndrome (OMIM:617602, 1/6)
- RTL1: Temple syndrome due to paternal 14q32.2 microdeletion (ORPHA:254525, occasional)
- DHX37: neurodevelopmental disorder with brain anomalies and with or without vertebral or cardiac anomalies (OMIM:618731, 1/5)
- NSD2: Wolf-Hirschhorn syndrome (ORPHA:280, very frequent); Wolf-Hirschhorn syndrome (OMIM:194190, frequent)
- SMC5: Atelis syndrome 2 (OMIM:620185, 1/4)
- UBR1 (ubiquitin protein ligase E3 component n-recognin 1): Johanson-Blizzard syndrome (OMIM:243800, 1/1)
- CTBP1: Wolf-Hirschhorn syndrome (ORPHA:280, very frequent); Wolf-Hirschhorn syndrome (OMIM:194190, frequent)
- MYMX (myomixer, myoblast fusion factor): Carey-Fineman-Ziter syndrome 2 (OMIM:619941, 2/2)
- WNT5A: Autosomal dominant Robinow syndrome (ORPHA:3107, frequent); autosomal dominant Robinow syndrome 1 (OMIM:180700)
- SLC6A1: Proximal 3p25.3 microdeletion syndrome (ORPHA:435638, occasional)
- KCNMA1: Liang-Wang syndrome (OMIM:618729, 4/9)
- TBC1D24 (TBC1 domain family member 24): DOORS syndrome (OMIM:220500, 15/18); DOORS syndrome (ORPHA:79500, frequent)
- CSNK2B: Poirier-Bienvenu neurodevelopmental syndrome (OMIM:618732, 1/2)
- ALX4 (ALX homeobox 4): Potocki-Shaffer syndrome (ORPHA:52022, frequent)
- KIF15: 21q22.11q22.12 microdeletion syndrome (ORPHA:261323, occasional)
- DNAJC21: bone marrow failure syndrome 3 (OMIM:617052, 1/4)
- CDH11 (cadherin 11): Branchioskeletogenital syndrome (ORPHA:1299, very frequent)
- MAGEL2: Prader-Willi syndrome due to maternal uniparental disomy of chromosome 15 (ORPHA:98754, occasional); Prader-Willi syndrome (OMIM:176270, frequent); Prader-Willi syndrome due to paternal deletion of 15q11q13 type 2 (ORPHA:177904, occasional); 2 more
- PACS1: Schuurs-Hoeijmakers syndrome (OMIM:615009); Schuurs-Hoeijmakers syndrome (ORPHA:329224, occasional)
- EFEMP1: cutis laxa, autosomal recessive, type 1d (OMIM:620780, 1/1)
- FZD2: Autosomal dominant Robinow syndrome (ORPHA:3107, frequent)
- GLI2: holoprosencephaly 9 (OMIM:610829, 1/4)
- ATP6V1B2: DOORS syndrome (ORPHA:79500, frequent)
- PDX1: Isolated permanent neonatal diabetes mellitus (ORPHA:99885, frequent)
- LETM1: Wolf-Hirschhorn syndrome (ORPHA:280, very frequent); Wolf-Hirschhorn syndrome (OMIM:194190, frequent)
- FGFRL1: Wolf-Hirschhorn syndrome (OMIM:194190, frequent)
- ASH1L (ASH1 like histone lysine methyltransferase): intellectual developmental disorder, autosomal dominant 52 (OMIM:617796, 1/1)
- NEXMIF: X-linked intellectual disability, Cantagrel type (OMIM:300912, 1/7)
- EIF2S3: MEHMO syndrome (ORPHA:85282, frequent)
- PACS2 (phosphofurin acidic cluster sorting protein 2): developmental and epileptic encephalopathy, 66 (OMIM:618067, 9/13)
- HDAC4: 2q37 microdeletion syndrome (ORPHA:1001, frequent)
- PRKAR1B: Marbach-Schaaf neurodevelopmental syndrome (OMIM:619680, 1/6)
- SMC1A: Cornelia de Lange syndrome 2 (OMIM:300590); developmental and epileptic encephalopathy, 85, with or without midline brain defects (OMIM:301044, 1/10); Cornelia de Lange syndrome (ORPHA:199, very frequent)
- PHF21A: Potocki-Shaffer syndrome (ORPHA:52022, frequent)
- MEG3: Temple syndrome due to paternal 14q32.2 microdeletion (ORPHA:254525, occasional)
- POGZ: White-Sutton syndrome (ORPHA:468678, very rare); intellectual disability-microcephaly-strabismus-behavioral abnormalities syndrome (OMIM:616364, 19/49)
- WDR4 (WDR4 tRNA N7-guanosine methyltransferase non-catalytic subunit): Galloway-Mowat syndrome 6 (OMIM:618347, 2/3)
- ZNF407: short stature, impaired intellectual development, microcephaly, hypotonia, and ocular anomalies (OMIM:619557, 2/2)
- HDAC8: Cornelia de Lange syndrome 5 (OMIM:300882, 4/5); Cornelia de Lange syndrome (ORPHA:199, very frequent)
- PIGQ: developmental and epileptic encephalopathy, 77 (OMIM:618548, 1/1)
- DCHS1: van Maldergem syndrome 1 (OMIM:601390)
- DVL1: Autosomal dominant Robinow syndrome (ORPHA:3107, frequent); autosomal dominant Robinow syndrome 1 (OMIM:180700)
- RAD21: Cornelia de Lange syndrome (ORPHA:199, very frequent)
- MASP1: 3MC syndrome (ORPHA:293843, frequent)
- HMGA2: 12q14 microdeletion syndrome (ORPHA:94063, occasional)
- NPAP1 (nuclear pore associated protein 1): Prader-Willi syndrome (OMIM:176270, frequent)
- SIM1: SIM1-related Prader-Willi-like syndrome (ORPHA:398079, occasional)
- PCGF2: turnpenny-fry syndrome (OMIM:618371, 3/13)
- POLA1: X-linked intellectual disability, van Esch type (OMIM:301030, 1/9)
- SNORD115-1: Prader-Willi syndrome (OMIM:176270, frequent)
- RNU4ATAC: Roifman syndrome (ORPHA:353298, frequent); Roifman syndrome (OMIM:616651)
- INS: Isolated permanent neonatal diabetes mellitus (ORPHA:99885, frequent)
- AFF3: KINSSHIP syndrome (OMIM:619297, 1/18)
- INTS1: neurodevelopmental disorder with cataracts, poor growth, and dysmorphic facies (OMIM:618571, 4/5)
- GCK: Isolated permanent neonatal diabetes mellitus (ORPHA:99885, frequent)
- RHOBTB2: Alternating hemiplegia of childhood (ORPHA:2131, occasional)
- SLC2A1: Alternating hemiplegia of childhood (ORPHA:2131, occasional)
- GMPPA: alacrima, achalasia, and impaired intellectual development syndrome (OMIM:615510, 2/2)
- ZMYM2: neurodevelopmental-craniofacial syndrome with variable renal and cardiac abnormalities (OMIM:619522, 1/19)
- NIPBL: Cornelia de Lange syndrome 1 (OMIM:122470, 34/42); Cornelia de Lange syndrome (ORPHA:199, very frequent)
- PIGW: Hyperphosphatasia-intellectual disability syndrome (ORPHA:247262, frequent)
- GRB10: Silver-Russell syndrome due to maternal uniparental disomy of chromosome 7 (ORPHA:96182, frequent)
- SHMT2: neurodevelopmental disorder with cardiomyopathy, spasticity, and brain abnormalities (OMIM:619121, 1/5)
- PRR12: neuroocular syndrome 1 (OMIM:619539, 1/3)
- SCN2A: Alternating hemiplegia of childhood (ORPHA:2131, occasional)
- STAC3: Native American myopathy (ORPHA:168572, occasional); Bailey-Bloch congenital myopathy (OMIM:255995, 2/2)
- LMBR1: Laurin-Sandrow syndrome (ORPHA:2378, occasional)
- SLC1A3: Alternating hemiplegia of childhood (ORPHA:2131, occasional)
- NTNG2: neurodevelopmental disorder with behavioral abnormalities, absent speech, and hypotonia (OMIM:618718, 2/16)
- DPF2: Coffin-Siris syndrome 7 (OMIM:618027, 1/8)
- CPLX1: Wolf-Hirschhorn syndrome (ORPHA:280, very frequent); Wolf-Hirschhorn syndrome (OMIM:194190, frequent)
- ROR2: Autosomal recessive Robinow syndrome (ORPHA:1507, very frequent); autosomal recessive Robinow syndrome (OMIM:268310, 17/22)
- MEF2C: neurodevelopmental disorder with hypotonia, stereotypic hand movements, and impaired language (OMIM:613443)
- MKRN3: Prader-Willi syndrome (OMIM:176270, frequent)
- PIGG: Wolf-Hirschhorn syndrome (ORPHA:280, very frequent)
- PPP1R15B: microcephaly, short stature, and impaired glucose metabolism 2 (OMIM:616817, occasional); Primary microcephaly-mild intellectual disability-young-onset diabetes syndrome (ORPHA:391408, occasional)
- FBXO11: intellectual developmental disorder with dysmorphic facies and behavioral abnormalities (OMIM:618089)
- PIGL: Hyperphosphatasia-intellectual disability syndrome (ORPHA:247262, frequent)
- RNU4-2: neurodevelopmental disorder with hypotonia, brain anomalies, distinctive facies, and absent language (OMIM:620851, 2/50)
- PGAP2: Hyperphosphatasia-intellectual disability syndrome (ORPHA:247262, frequent)
- UBE2A: X-linked intellectual disability, Nascimento type (ORPHA:163956, frequent); intellectual developmental disorder, X-linked, syndromic, Nascimento type (OMIM:300860, 3/3)
- NARS2: DEND syndrome (ORPHA:79134, occasional)
- SLC6A11: Proximal 3p25.3 microdeletion syndrome (ORPHA:435638, occasional)
- ZBTB20: Primrose syndrome (OMIM:259050, 2/6)
- CAMTA1 (calmodulin binding transcription activator 1): cerebellar dysfunction with variable cognitive and behavioral abnormalities (OMIM:614756)
- GK: inborn glycerol kinase deficiency (OMIM:307030)
- NELFA: Wolf-Hirschhorn syndrome (ORPHA:280, very frequent)
- TCF20: developmental delay with variable intellectual impairment and behavioral abnormalities (OMIM:618430)
- COLEC10: 3MC syndrome (ORPHA:293843, frequent)
- PIK3R1: SHORT syndrome (OMIM:269880)
- HOXB1: facial paresis, hereditary congenital, 3 (OMIM:614744, 1/1)
- ATXN7L3: Harel-Tora neurodevelopmental syndrome (OMIM:621377, 3/9)
- KIF7: acrocallosal syndrome (OMIM:200990, 5/59)
- SNORD116-1: Prader-Willi syndrome (OMIM:176270, frequent)
- CDC42: Takenouchi-Kosaki syndrome (OMIM:616737); Takenouchi-Kosaki syndrome (ORPHA:487796, occasional)
- ATP1A3: Alternating hemiplegia of childhood (ORPHA:2131, occasional)
- CDK13 (cyclin dependent kinase 13): congenital heart defects, dysmorphic facial features, and intellectual developmental disorder (OMIM:617360, 2/7)
- CNOT3: intellectual developmental disorder with speech delay, autism, and dysmorphic facies (OMIM:618672, 1/16)
- ZPR1: growth restriction, hypoplastic kidneys, alopecia, and distinctive facies (OMIM:619321, 4/4)
- SC5D: Lathosterolosis (ORPHA:46059, frequent)
- COLEC11: 3MC syndrome 2 (OMIM:265050); 3MC syndrome (ORPHA:293843, frequent)
- TWIST2 (twist family bHLH transcription factor 2): Focal facial dermal dysplasia type III (ORPHA:1807, very frequent)
- PWAR1: Prader-Willi syndrome (OMIM:176270, frequent)
- TRIP12: Clark-Baraitser syndrome (OMIM:617752, 4/8)
- TASP1: Suleiman-El-Hattab syndrome (OMIM:618950, 1/4)
- POLR3A: Wiedemann-Rautenstrauch syndrome (OMIM:264090); Wiedemann-Rautenstrauch syndrome (ORPHA:3455, very frequent)
- PWRN1: Prader-Willi syndrome (OMIM:176270, frequent)
- KCNJ11: DEND syndrome (ORPHA:79134, occasional); Isolated permanent neonatal diabetes mellitus (ORPHA:99885, frequent); diabetes mellitus, permanent neonatal 2 (OMIM:618856, 3/13)
- CACNA1C: neurodevelopmental disorder with hypotonia, language delay, and skeletal defects with or without seizures (OMIM:620029, 1/1)
- SETD5 (SET domain containing 5): Distal deletion 3p syndrome (ORPHA:1620, frequent); intellectual disability-facial dysmorphism syndrome due to SETD5 haploinsufficiency (OMIM:615761, 2/2)
- HS6ST2: Paganini-Miozzo syndrome (OMIM:301025, 2/2)
- PIGA: multiple congenital anomalies-hypotonia-seizures syndrome 2 (OMIM:300868, 1/3)
- FAT4: van Maldergem syndrome 2 (OMIM:615546)
- EHMT1 (euchromatic histone lysine methyltransferase 1): Kleefstra syndrome due to 9q34 microdeletion (ORPHA:96147, frequent)
- CRELD1: Jeffries-Lakhani neurodevelopmental syndrome (OMIM:620771, 2/18)
- PLOD3: bone fragility with contractures, arterial rupture, and deafness (OMIM:612394, 1/1)
- DOT1L: Nil-Deshwar neurodevelopmental syndrome (OMIM:621265, 1/9)
- PIGY: Hyperphosphatasia-intellectual disability syndrome (ORPHA:247262, frequent)
- SMC3: Cornelia de Lange syndrome 3 (OMIM:610759, 10/18); Cornelia de Lange syndrome (ORPHA:199, very frequent)
- RAB18: Warburg micro syndrome 3 (OMIM:614222)
- MBD5: intellectual developmental disorder, autosomal dominant 1 (OMIM:156200)
- IGF2: Silver-Russell Syndrome 1 (OMIM:180860)
- KAT8: Li-Ghorbani-Weisz-Hubshman syndrome (OMIM:618974)
- JKAMP: neurodevelopmental disorder with seizures and impaired intellectual and language development (OMIM:621533, 1/1)
- MKRN3-AS1: Prader-Willi syndrome (OMIM:176270, frequent)
- MED13L: Developmental delay-facial dysmorphism syndrome due to MED13L deficiency (ORPHA:369891, occasional)
- PGAP3: Hyperphosphatasia-intellectual disability syndrome (ORPHA:247262, frequent)
- CACNA1A: Alternating hemiplegia of childhood (ORPHA:2131, occasional)
- GeneID:105259599: Silver-Russell Syndrome 1 (OMIM:180860)
- EBF3: hypotonia, ataxia, and delayed development syndrome (OMIM:617330, 2/11)
- CHRNG: autosomal recessive multiple pterygium syndrome (OMIM:265000, 2/2)
- SON: ZTTK syndrome (OMIM:617140, 1/7); ZTTK syndrome (ORPHA:500150, occasional)
- WHCR: Wolf-Hirschhorn syndrome (OMIM:194190, frequent)
- PIGO: Hyperphosphatasia-intellectual disability syndrome (ORPHA:247262, frequent)
- NXN: Autosomal recessive Robinow syndrome (ORPHA:1507, very frequent)
- ZSWIM6: neurodevelopmental disorder with movement abnormalities, abnormal gait, and autistic features (OMIM:617865)
- PIGT (phosphatidylinositol glycan anchor biosynthesis class T): multiple congenital anomalies-hypotonia-seizures syndrome 3 (OMIM:615398); Intellectual disability-seizures-hypophosphatasia-ophthalmic-skeletal anomalies syndrome (ORPHA:369837, frequent)
- EXT2: Potocki-Shaffer syndrome (ORPHA:52022, frequent)
- ZC4H2: Wieacker-Wolff syndrome, female-restricted (OMIM:301041)
- ATP1A2: Alternating hemiplegia of childhood (ORPHA:2131, occasional)
- NOTCH3: autosomal recessive cerebral arteriopathy with subcortical infarcts and leukoencephalopathy 1 (OMIM:621295, 1/16)
- TBL1XR1: intellectual developmental disorder, autosomal dominant 41 (OMIM:616944, 1/1)
- SMARCD1: Coffin-Siris syndrome 11 (OMIM:618779, 1/5)
- PGBD5: neurodevelopmental disorder with seizures, hypotonia, and variable spasticity (OMIM:621482, 6/9)
- AFF4: cognitive impairment - coarse facies - heart defects - obesity - pulmonary involvement - short stature - skeletal dysplasia syndrome (OMIM:616368, 1/3); Cognitive impairment-coarse facies-heart defects-obesity-pulmonary involvement-short stature-skeletal dysplasia syndrome (ORPHA:444077, occasional)
- PCLO: pontocerebellar hypoplasia type 3 (OMIM:608027)
- NDN: Prader-Willi syndrome due to maternal uniparental disomy of chromosome 15 (ORPHA:98754, occasional); Prader-Willi syndrome due to paternal deletion of 15q11q13 type 2 (ORPHA:177904, occasional); Prader-Willi syndrome due to paternal deletion of 15q11q13 type 1 (ORPHA:177901, occasional)
- NOTCH2: Hajdu-Cheney syndrome (ORPHA:955, frequent)
- PIGU: glycosylphosphatidylinositol biosynthesis defect 21 (OMIM:618590, 1/5)
- GPC4: Keipert syndrome (OMIM:301026, 7/9)
- KIAA0753: Joubert syndrome 38 (OMIM:619476, 1/2)
- STAT3: Isolated permanent neonatal diabetes mellitus (ORPHA:99885, frequent)
- GNB2: neurodevelopmental disorder with hypotonia and dysmorphic facies (OMIM:619503, 3/12)
- WAC: DeSanto-Shinawi syndrome due to WAC point mutation (OMIM:616708)
- TRMT10A: Primary microcephaly-mild intellectual disability-young-onset diabetes syndrome (ORPHA:391408, occasional)
- OCA2: Prader-Willi syndrome due to maternal uniparental disomy of chromosome 15 (ORPHA:98754, occasional); Prader-Willi syndrome due to paternal deletion of 15q11q13 type 2 (ORPHA:177904, occasional); Prader-Willi syndrome due to paternal deletion of 15q11q13 type 1 (ORPHA:177901, occasional)
- MDGA2: developmental and epileptic encephalopathy 122 (OMIM:621608, 2/8)
- H3-3A: Bryant-Li-Bhoj neurodevelopmental syndrome 1 (OMIM:619720, 3/33)
- KDM4B: intellectual developmental disorder, autosomal dominant 65 (OMIM:619320, 2/9)
- KCNH1: Temple-Baraitser syndrome (OMIM:611816, 6/6); Zimmermann-Laband syndrome 1 (OMIM:135500, 1/6)
- DVL3: Autosomal dominant Robinow syndrome (ORPHA:3107, frequent); autosomal dominant Robinow syndrome 3 (OMIM:616894, 2/4)
- SRCAP: Floating-Harbor syndrome (OMIM:136140)
- CDK5: lissencephaly 7 with cerebellar hypoplasia (OMIM:616342, 10/10)
- EEF1A2: autosomal dominant intellectual developmental disorder 38 (OMIM:616393, 2/2)
- BRPF1: Distal deletion 3p syndrome (ORPHA:1620, frequent)
- ABCC8: DEND syndrome (ORPHA:79134, occasional); Isolated permanent neonatal diabetes mellitus (ORPHA:99885, frequent)
- MAFB: Multicentric carpo-tarsal osteolysis with or without nephropathy (ORPHA:2774, occasional)
- SCNM1: orofaciodigital syndrome 19 (OMIM:620107, 3/4)
- RAI1: Smith-Magenis syndrome (OMIM:182290, 1/2)
- DLK1: Temple syndrome due to paternal 14q32.2 microdeletion (ORPHA:254525, occasional)
- KAT6A (lysine acetyltransferase 6A): KAT6-related intellectual disability-craniofacial anomalies-cardiac defects syndrome (ORPHA:457193, frequent); autosomal dominant intellectual disability-craniofacial anomalies-cardiac defects syndrome (OMIM:616268)
- TRAPPC9: intellectual developmental disorder, autosomal recessive 13 (OMIM:613192, occasional); Intellectual disability-obesity-brain malformations-facial dysmorphism syndrome (ORPHA:352530, very frequent)
- AMOTL1: craniofaciocardiohepatic syndrome (OMIM:621192, 1/1)
- H4C5: Tessadori-Van Haaften neurodevelopmental syndrome 3 (OMIM:619950, 1/17)
- MSL3: Basilicata-Akhtar syndrome (OMIM:301032, 9/16)
- MED12L: Nizon-Isidor syndrome (OMIM:618872, 1/7)
- FEM1B: neurodevelopmental disorder with behavioral, ear, and skeletal abnormalities (OMIM:621263, 1/5)
- H4C11: Tessadori-van Haaften neurodevelopmental syndrome 2 (OMIM:619759, 1/1)
- CCDC47: trichohepatoneurodevelopmental syndrome (OMIM:618268, 4/4)
- HERC2: Prader-Willi syndrome (OMIM:176270, frequent)
- MT-TL2: Alternating hemiplegia of childhood (ORPHA:2131, occasional)
- DPH5: neurodevelopmental disorder with short stature, prominent forehead, and feeding difficulties (OMIM:620070, 3/5)
- SNRPN: Prader-Willi syndrome due to maternal uniparental disomy of chromosome 15 (ORPHA:98754, occasional); Prader-Willi syndrome due to paternal deletion of 15q11q13 type 2 (ORPHA:177904, occasional); Prader-Willi syndrome due to paternal deletion of 15q11q13 type 1 (ORPHA:177901, occasional); 1 more
- PIGV: hyperphosphatasia with impaired intellectual development syndrome 1 (OMIM:239300, 6/7); Hyperphosphatasia-intellectual disability syndrome (ORPHA:247262, frequent)
- TELO2: TELO2-related intellectual disability-neurodevelopmental disorder (ORPHA:488642, occasional)
- BRD4: Cornelia de Lange syndrome (ORPHA:199, very frequent)
- KMT2D (lysine methyltransferase 2D): choanal atresia-athelia-hypothyroidism-delayed puberty-short stature syndrome (OMIM:620186, 1/9)
- RLIM: intellectual disability, X-linked 61 (OMIM:300978)
- MAU2: Cornelia de Lange syndrome (ORPHA:199, very frequent); Cornelia de Lange syndrome 7 (OMIM:621570, 5/19)
- HNRNPK: Neurodevelopmental disorder-craniofacial dysmorphism-cardiac defect-skeletal anomalies syndrome due to a point mutation (ORPHA:453504, frequent); Au-Kline syndrome (OMIM:616580); Neurodevelopmental disorder-craniofacial dysmorphism-cardiac defect-skeletal anomalies syndrome due to 9q21.3 microdeletion (ORPHA:352665, frequent)
- NOVA2: neurodevelopmental disorder with or without autistic features and/or structural brain abnormalities (OMIM:618859, 1/6)
- DYRK1A: DYRK1A-related intellectual disability syndrome (OMIM:614104, 1/1)
- HACE1 (HECT domain and ankyrin repeat containing E3 ubiquitin protein ligase 1): Spastic paraplegia-severe developmental delay-epilepsy syndrome (ORPHA:464282, frequent)
- SNHG14: Prader-Willi syndrome (OMIM:176270, frequent)
- WDR37: neurooculocardiogenitourinary syndrome (OMIM:618652, 5/5)
- MSL2: Karayol-Borroto-Haghshenas neurodevelopmental syndrome (OMIM:620985, 1/25)
